Organism: Homo sapiens
Source: Harmonizome dataset GWASdb SNP-Phenotype Associations
Set type: phenotype
Association: gene-phenotype associations by manual GWAS curation
Measurement: genetic association by data aggregation from genome-wide association and other genetic association studies

Genes (19):
- IGF2BP1 (insulin like growth factor 2 mRNA binding protein 1)
- ADK (adenosine kinase)
- HMGA2 (high mobility group AT-hook 2)
- MSRB3 (methionine sulfoxide reductase B3)
- CACNB2 (calcium voltage-gated channel auxiliary subunit beta 2)
- OPN1SW (opsin 1, short wave sensitive)
- RAD51B (RAD51 paralog B)
- C14orf93 (chromosome 14 open reading frame 93)
- DLEU7 (deleted in lymphocytic leukemia 7)
- RNF43 (ring finger protein 43)
- EDAR (ectodysplasin A receptor)
- DLGAP1 (DLG associated protein 1)
- EDA (ectodysplasin A)
- TEX14 (testis expressed 14, intercellular bridge forming factor)
- LOC338667
- SKA2 (spindle and kinetochore associated complex subunit 2)
- BMP4 (bone morphogenetic protein 4)
- HSF5 (heat shock transcription factor 5)
- CES4A (carboxylesterase 4A)

Set: abnormality of primary teeth
Any abnormality of the primary tooth. (Human Phenotype Ontology, HP_0006481)
Link: http://jjwanglab.org/gwasdb/gwasdb2/gwasdb2/go_trait/HP:0006481
